Disease: mitochondrial complex I deficiency
Species: Rattus norvegicus
Database: Alliance of Genome Resources disease annotations
Description: A mitochondrial metabolism disease characterized by a wide range of manifestations including marked and often fatal lactic acidosis, cardiomyopathy, leukoencephalopathy, pure myopathy and hepatopathy with tubulopathy. Among the numerous clinical phenotypes observed are Leigh syndrome, Leber hereditary optic neuropathy and MELAS syndrome. It can have material basis in mutations in multiple different genes, both nuclear-encoded and mitochondrial-encoded.
Identifier: DOID:0060536
Synonyms: deficiency of mitochondrial NADH dehydrogenase component of complex I; isolated mitochondrial respiratory chain complex I deficiency; isolated NADH-coenzyme Q reductase deficiency; isolated NADH-CoQ reductase deficiency; isolated NADH-ubiquinone reductase deficiency; mitochondrial oxidative phosphorylation disorder
Parent terms: is a mitochondrial metabolism disease
Child terms with annotated genes: nuclear type mitochondrial complex I deficiency (47)
Evidence codes: IEA electronic annotation

Associated genes (16):
- Aifm1 (apoptosis inducing factor, mitochondria associated 1): implicated via orthology, IEA based on Aifm1 (Mmu)
- Chchd4 (coiled-coil-helix-coiled-coil-helix domain containing 4): implicated via orthology, IEA based on MIA40 (Sce)
- Chchd4-ps1 (coiled-coil-helix-coiled-coil-helix domain containing 4, pseudogene 1): implicated via orthology, IEA based on MIA40 (Sce)
- Chchd4l1 (coiled-coil-helix-coiled-coil-helix domain containing 4 like 1): implicated via orthology, IEA based on MIA40 (Sce)
- Elac2 (elaC ribonuclease Z 2): implicated via orthology, IEA based on TRZ1 (Sce)
- LOC120094797 (mitochondrial intermembrane space import and assembly protein 40-like): implicated via orthology, IEA based on MIA40 (Sce)
- Nars2 (asparaginyl-tRNA synthetase 2, mitochondrial): implicated via orthology, IEA based on SLM5 (Sce)
- Ndufs1 (NADH:ubiquinone oxidoreductase core subunit S1): implicated via orthology, IEA based on NDUFS1 (Hsa)
- Ndufs2 (NADH:ubiquinone oxidoreductase core subunit S2): implicated via orthology, IEA based on gas-1 (Cel)
- Ndufs4 (NADH:ubiquinone oxidoreductase subunit S4): implicated via orthology, IEA based on ND-18 (Dme), Ndufs4 (Mmu)
- Ndufs6 (NADH:ubiquinone oxidoreductase subunit S6): implicated via orthology, IEA based on Ndufs6 (Mmu)
- Ndufs6-ps1 (NADH:ubiquinone oxidoreductase subunit S6, pseudogene 1): implicated via orthology, IEA based on Ndufs6 (Mmu)
- Ndufs7 (NADH:ubiquinone oxidoreductase core subunit S7): implicated via orthology, IEA based on ND-20 (Dme)
- Ndufv1 (NADH:ubiquinone oxidoreductase core subunit V1): implicated via orthology, IEA based on ND-51 (Dme), nuo-1 (Cel)
- Slc25a10 (solute carrier family 25 member 10): implicated via orthology, IEA based on DIC1 (Sce)
- Trmt5 (tRNA methyltransferase 5): implicated via orthology, IEA based on TRM5 (Sce)

Further genes annotated to more specific terms (40):
- Acad9 (acyl-CoA dehydrogenase family, member 9)
- Foxred1 (FAD-dependent oxidoreductase domain containing 1)
- LOC120098318 (NADH dehydrogenase [ubiquinone] 1 beta subcomplex subunit 3-like)
- LOC120099907 (NADH dehydrogenase [ubiquinone] 1 alpha subcomplex subunit 2-like)
- Mtfmt (mitochondrial methionyl-tRNA formyltransferase)
- Ndufa1 (NADH:ubiquinone oxidoreductase subunit A1)
- Ndufa10 (NADH:ubiquinone oxidoreductase subunit A10)
- Ndufa10l1 (NADH dehydrogenase (ubiquinone) 1 alpha subcomplex 10-like 1)
- Ndufa11 (NADH:ubiquinone oxidoreductase subunit A11)
- Ndufa12 (NADH:ubiquinone oxidoreductase subunit A12)
- Ndufa13 (NADH:ubiquinone oxidoreductase subunit A13)
- Ndufa13-ps1 (NADH:ubiquinone oxidoreductase subunit A13, pseudogene 1)
- Ndufa2 (NADH:ubiquinone oxidoreductase subunit A2)
- Ndufa2-ps1 (NADH:ubiquinone oxidoreductase subunit A2, pseudogene 1)
- Ndufa6 (NADH:ubiquinone oxidoreductase subunit A6)
- Ndufa8 (NADH:ubiquinone oxidoreductase subunit A8)
- Ndufa9 (NADH:ubiquinone oxidoreductase subunit A9)
- Ndufaf1 (NADH:ubiquinone oxidoreductase complex assembly factor 1)
- Ndufaf2 (NADH:ubiquinone oxidoreductase complex assembly factor 2)
- Ndufaf3 (NADH:ubiquinone oxidoreductase complex assembly factor 3)
- Ndufaf4 (NADH:ubiquinone oxidoreductase complex assembly factor 4)
- Ndufaf5 (NADH:ubiquinone oxidoreductase complex assembly factor 5)
- Ndufaf6 (NADH:ubiquinone oxidoreductase complex assembly factor 6)
- Ndufaf8 (NADH:ubiquinone oxidoreductase complex assembly factor 8)
- Ndufb10 (NADH:ubiquinone oxidoreductase subunit B10)
- Ndufb11 (NADH:ubiquinone oxidoreductase subunit B11)
- Ndufb11b (NADH:ubiquinone oxidoreductase subunit B11B)
- Ndufb3 (NADH:ubiquinone oxidoreductase subunit B3)
- Ndufb3l1 (NADH:ubiquinone oxidoreductase subunit B3 like 1)
- Ndufb3l3 (NADH:ubiquinone oxidoreductase subunit B3 like 3)
- Ndufb7 (NADH:ubiquinone oxidoreductase subunit B7)
- Ndufb8 (NADH:ubiquinone oxidoreductase subunit B8)
- Ndufb9 (NADH:ubiquinone oxidoreductase subunit B9)
- Ndufc2 (NADH:ubiquinone oxidoreductase subunit C2)
- Ndufs3 (NADH:ubiquinone oxidoreductase core subunit S3)
- Ndufs8 (NADH:ubiquinone oxidoreductase core subunit S8)
- Ndufv2 (NADH:ubiquinone oxidoreductase core subunit V2)
- Nubpl (NUBP iron-sulfur cluster assembly factor, mitochondrial)
- Timmdc1 (translocase of inner mitochondrial membrane domain containing 1)
- Tmem126b (transmembrane protein 126B)
